# CD564

Organism: Homo sapiens
Source: Probes & Drugs

Targets (5):
- RARB (retinoic acid receptor beta): biochemical pActivity 8.92; cellular pActivity 8.92
- CYP26A1 (cytochrome P450 family 26 subfamily A member 1): cellular pActivity 5.79
- RARG (retinoic acid receptor gamma): inhibitor; biochemical pActivity 8.52; cellular pActivity 8.52
- CYP26B1 (cytochrome P450 family 26 subfamily B member 1): cellular pActivity 6.28
- RARA (retinoic acid receptor alpha): biochemical pActivity 6.93; cellular pActivity 6.93
